# cobalamin transport

Organism: Mus musculus
Source: Gene Ontology annotations
Aspect: biological process
Evidence codes: IBA biological aspect of ancestor; IDA direct assay; IEA electronic annotation; IMP mutant phenotype; ISO sequence orthology; ISS sequence or structural similarity

The directed movement of cobalamin (vitamin B12), a water-soluble vitamin characterized by possession of a corrin nucleus containing a cobalt atom, into, out of or within a cell, or between cells, by means of some agent such as a transporter or pore.

Genes annotated directly (9):
- Abcc1 (ATP-binding cassette, sub-family C member 1): involved in, IMP PMID:19897579
- Abcd4 (ATP-binding cassette, sub-family D member 4): involved in, ISS; IEA; ISO; ISO PMID:33845046
- Amn (amnionless): involved in, IEA; ISO
- Amn1 (antagonist of mitotic exit network 1): involved in, ISO PMID:14576052
- Cblif (cobalamin binding intrinsic factor): involved in, IMP PMID:24911144; IEA; IBA; ISO
- Cd320 (CD320 antigen): involved in, IMP PMID:23430977; ISS; IEA; ISO
- Cubn (cubilin): involved in, ISO; IEA; ISO PMID:14576052
- Lmbrd1 (LMBR1 domain containing 1): involved in, IEA
- Tcn2 (transcobalamin 2): involved in, IDA PMID:21655200; IDA PMID:237480; IEA; ISS; 2 more

Identifier: GO:0015889
Synonyms: vitamin B12 transport
Parent terms: is a vitamin transport; is a nitrogen compound transport
